Organism: Homo sapiens
Source: Gene Ontology annotations
Aspect: biological process
Evidence codes: IDA direct assay; IEA electronic annotation; IMP mutant phenotype; ISS sequence or structural similarity

Genes annotated directly (4):
- OSR2 (odd-skipped related transciption factor 2): involved in, ISS
- MUS81 (MUS81 structure-specific endonuclease subunit): involved in, IMP PMID:26415217
- MT-RNR1 (mitochondrially encoded 12S RNA): involved in, IDA PMID:31081069
- FIGNL1 (fidgetin like 1): involved in, ISS; IEA

Shown not to apply (1):
- LRRC17 (leucine rich repeat containing 17): involved in, ISS

GO term: osteoblast proliferation
The multiplication or reproduction of osteoblasts, resulting in the expansion of an osteoblast cell population. An osteoblast is a bone-forming cell which secretes an extracellular matrix. Hydroxyapatite crystals are then deposited into the matrix to form bone.
Identifier: GO:0033687
Parent terms: is a cell population proliferation
